# wagr syndrome

Organism: Homo sapiens
Source: Harmonizome dataset GAD Gene-Disease Associations
Set type: disease
Association: gene-disease associations curated from genetic association studies
Measurement: genetic association by data aggregation from genome-wide association and other genetic association studies

A chromosomal disease that is a nephroblastoma that results_in a rare genetic syndrome in which affected children are predisposed to develop Wilms tumor, Aniridia (absence of the colored part of the eye, the iris), genitourinary anomalies, and mental retardation. The condition results from a deletion on chromosome 11 resulting in the loss of several genes. As such, it is one of the best studied examples of a condition caused by loss of neighbouring (contiguous) genes. (Human Disease Ontology, DOID_14515)

Genes (1):
- WT1 (WT1 transcription factor)
